Organism: Sus scrofa
Source: Gene Ontology annotations
Aspect: biological process
Evidence codes: IEA electronic annotation

Genes annotated directly (1):
- CRKL (CRK like proto-oncogene, adaptor protein): involved in, IEA

Further genes annotated to more specific terms (3):
- CCR2 (C-C motif chemokine receptor 2)
- CSF1 (colony stimulating factor 1)
- TREM2 (triggering receptor expressed on myeloid cells 2)

GO term: positive regulation of glial cell migration
Any process that activates or increases the frequency, rate or extent of glial cell migration.
Identifier: GO:1903977
Synonyms: positive regulation of glia cell migration; up regulation of glia cell migration; up regulation of glial cell migration; up-regulation of glia cell migration; up-regulation of glial cell migration; upregulation of glia cell migration
Parent terms: is a positive regulation of cell migration; is a regulation of glial cell migration
Regulates: positively regulates glial cell migration
Child terms with annotated genes: positive regulation of microglial cell migration (2); positive regulation of astrocyte chemotaxis (1)
